# Merkel cell, Hair follicle

Organism: Homo sapiens
Source: CellMarker 2.0
Tissue: Hair follicle
Condition: normal

Marker genes (1):
- Cytokeratin-20: experiment (PMID 7519969)

Cell Ontology: CL:0000242
Papers: Merkel cell distribution in human hair follicles of the fetal and adult scalp. Cell and tissue research 1994 (PMID 7519969)
